Organism: Homo sapiens
Source: Harmonizome dataset CTD Gene-Chemical Interactions
Set type: chemical
Association: gene-chemical associations by manual literature curation
Measurement: association by literature curation

Genes (5):
CRTC2, STK11, GSK3B, CYP3A4, NR0B2

Gene set: ginsenoside Rg2
A ginsenoside found in Panax species that is dammarane which is substituted by hydroxy groups at the 3beta, 6alpha, 12beta and 20 pro-S positions, in which the hydroxy group at position 6 has been converted to the corresponding alpha-L-rhamnopyranosyl-(1->2)-beta-D-glucopyranoside, and in which a double bond has been introduced at the 24-25 position. (Chemical Entities of Biological Interest Ontology, CHEBI_77151)
Link: http://ctdbase.org/detail.go?type=chem&acc=C026474
